membrane insertase activity
Dictyostelium discoideum, Gene Ontology annotations

Binds transmembrane domain-containing proteins and mediates their integration into a membrane.

Identifier: GO:0032977
Parent terms: is a protein carrier activity
Aspect: molecular function
Evidence codes: IBA biological aspect of ancestor; IEA electronic annotation; ISS sequence or structural similarity

Genes annotated directly (4):
- DDB_G0268048 (UPF0172 protein): contributes to, IBA
- oxaB (hypothetical protein): enables, IEA; ISS; IBA
- DDB_G0276243 (hypothetical protein): contributes to, IBA
- oxaA (hypothetical protein): enables, IEA; ISS; IBA

Genes annotated directly: contributes to, ISS; IBA (4):
DDB_G0277149, mmgt, tmem111, tmem93
